Gene set: PMC10142227-12967 2023 4126 MOESM3 ESM.xlsx-log 2 Down-Gene Id
Species: Homo sapiens
Database: Enrichr library Rummagene signatures
Study: PMC10142227
Set type: gene sets mined from supplementary tables of open-access papers
Resource: https://rummagene.com/

Labelled down (243):
PKD1L2, GCNT3, CAPN5, DENND2A, SLC5A5, CATSPER1, EVA1A, NES, NPY4R2, SACK1F, INHBA, ZNF488, GPR87, MAFB, RCAN3, SH2D5, TMOD1, ARHGAP24, ARHGDIB, CEACAM21, ACTBL2, MYO1G, CHST7, LBH, STYK1,
ALDH1A2, GPRC5B, DUSP10, SPTBN4, PDZD7, PLB1, PCSK5, CLIP2, EOMES, TSPAN5, SPEG, CHD5, SARDH, SH3TC2, GGTLC1, GGTLC3, RASSF2, STYXL2, MAPK8IP2, HPGD, HIVEP3, CD82, ATP2A3, LRRC7, PLEKHS1,
ADCY5, ATP8B1, PSG3, FYB1, OAS2, PSG4, TEX29, SLC29A4, UCN2, KREMEN1, IDO1, NECAB1, CD22, COL6A2, EFEMP2, EFNA2, CCDC9B, PDZK1IP1, DOCK2, KLHL38, CALHM3, SOX9, TSPAN10, S100A3, TCF7,
ACVRL1, NAV3, CSPG5, CPA3, LRRC3, CLIC3, CYB5R2, ANTXR2, GBP3, SLC16A2, LYPD3, GJB5, TRANK1, LUZP2, HYAL1, SYNC, IL1RN, PSG7, GRIP2, OLFML2A, TNFRSF1B, B3GNT3, PPP1R3G, OTX1, TIPE3,
ARNT2, ECM1, FAM124A, CGN, SEPTIN3, PSG6, NEB, TUBB2A, ALX1, GPD1, TLR4, MARCHF4, CA12, OAS1, LIPG, LRRN4, KLRG2, DDO, KLHDC7A, HSPA1A, FABP3, PAMR1, PGBD5, PTGER4, DHRS9,
IL7R, LRG1, EPHB3, CDH16, MARCO, TAS1R3, DKK3, RNASEL, HTR3A, APOL1, NPY4R, NYNRIN, GBP2, NFATC2, CYP19A1, RASL11A, LDHD, FAM161B, GPR137C, GGT2P, SHISA2, CABLES2, SLC7A8, UBA7, AOC1,
GBP1, ANGPTL2, CRYBG1, DES, KIF3C, PLAT, COL17A1, PSG8, ITGAM, RPS6KA2, GALNT12, CEACAM6, SEMA3G, F13A1, LY6D, SPOCD1, FOXD2, GLDN, IFI44, LAPTM5, NCF2, NEK10, GGT1, PHETA1, ANK3,
PECAM1, GLIPR2, CEACAM1, GPNMB, HAPLN3, CRYBG2, DGKA, S1PR5, APOL2, KCNQ1, GGT3P, FNIP2, GGTLC2, ACSL5, CIITA, TNFAIP3, SPICE1, PLA2G3, EEPD1, PTPRR, CEACAM7, ASB2, FGF1, BAIAP3, SRGAP3,
TRAF1, CLSTN2, JUN, SCIN, C1QTNF2, ETNK2, AHNAK2, PSG9, TMEM255B, DRC10, STC1, MMP11, KRT15, SEMA3D, BMP4, BCO2, SYTL4, ABLIM3, S1PR3, RIPK4, RRAD, P2RX1, TNFSF15, MDGA1, KMO,
TUBB4A, ARSI, KIAA1217, SYTL2, LAMC2, ARL4C, ADAMTS16, RASD1, ALOX5, CYP3A5, COL6A1, CLCN4, RGS9BP, CPNE5, PSG1, SELENOP, CEACAM5, CNTD1
